Transcription factor: ZNF385A (zinc finger protein 385A)
Species: Homo sapiens
Database: ChEA3 tissue library, liver
Content: genes co-expressed with the factor in samples of this tissue

Co-expressed genes (300):
NCOR2 DLX3 SMIM45 FOXO6 LMO1 SETD1B NUP210 RP11-434D2.9 BASP1 HR PRRC2B PRRC2A WNT6 DDX11 TKT DLX4 MPP2 CDKN2A AVPR2 L1CAM CBX2 ULK1 TLE3 CAD CDC25B
NPY4R ATN1 POLR2A NACC1 AKR1B1 TLE2 SAMD1 RP11-350O14.18 NPY4R2 SLC7A5 ANKRD13B STXBP1 FIBCD1 ADCY3 N4BP3 RABL6 SH3GL2 ATP13A1 TFAP2A HCFC1 HOXC5 PLCD3 TCOF1 DROSHA SETD1A
KMT2D GABRQ PROB1 HCN2 NDOR1 INPP5J MGAT5B NCKAP5L RP11-342M3.2 ARHGAP39 OLR1 C1QTNF6 GRIN2D FOXM1 LRFN4 MYPN FBXL16 ADGRL1 ALPG GBX2 CITED1 GIT1 FOXL2 RPL8 RP11-546B8.6
SLC6A7 DMRTA2 PDGFRB CIZ1 HOXC13 MTCL2 MAML1 CH507-42P11.8 PKN3 PIK3C2B TRABD2A PPP2R3B ELF4 PTBP1 LAMA5 ANAPC2 COL6A4P1 RHOV IRX5 GPR156 LHX5 KIAA0930 KIF18B NELFB AC024162.2
PITPNM1 JPH3 ARF3 MTA1 NONO PDZD4 KRT9 SIX2 PODXL2 KRT81 CELSR1 EHMT2 AE000658.25 PRSS21 DCAF13P2 PRPF8 FBXO41 CHAF1B CDK5R2 SHISAL1 SF3A1 HMG20B CFD CD24P2 ASPNAT
PCGF2 TROAP HOXC6 HOXC9 LLNLR-271C9.1 GALNT6 SPINDOC OR2W6P CHAF1A ABCB9 FAM78A LAS1L SNAPC4 GGA1 CHIT1 IGFL1P1 AK4P3 PPM1G PLXND1 MED12 CELSR2 FOXL2NB KHSRP PLCB3 CHRNA9
RIMS4 ZMYND19 HOXC11 NUP188 BAZ2A LMX1B MCIDAS RILPL1 SEPTIN3 KIAA1549 MAP3K10 EHMT1 CTD-2135J3.4 IRX3 PACS1 YBX1 DNMT1 ENTREP3 SF3A2 MMP17 DGKZ NMNAT2 UHRF1 HOMER3 QSOX2
TMEM250 HOXC10 PFKM RP11-31H15.2 RPL35 PAX4 CALHM3 PITX1 RCC2 RP11-12A20.4 DPYSL5 CELSR3 UGT1A7 MECP2 SCAF1 PDZD2 RP11-428O23.1 RP11-666O2.4 LLNLR-304A6.2 IGF1R PHF19 PRAME TMEM63C PRDM15 PELP1
MYO10 HNRNPUL1 FGD1 KCNJ12 KIAA0319 CLCA2 CSNK1E RAD21 RRP1B KDM2A KIF7 OR2W2P MINK1 ASTN1 SLC6A6 GTF2IRD1 RERE EEF1A2 VIT A4GALT FLYWCH2 CDH24 CTDNEP1 CYP4Z2P DHX30
CHERP INTS1 PSMC3IP DAZAP1 MLLT1 TNRC18 TLE5 ABC7-42404400C24.1 POLD1 BRD4 MNX1 DBF4B TLX3 SOX13 SAMD4B GNAS NOP2 CDK16 GDI1 CLPSL2 PTPRU DPY19L2P5 NUP155 TRAF2 HNRNPAB
GAS2L1 RP1-85D24.1 DHX37 CENPB SBNO2 ALPP PDXK CHD3 RSPH4A PPIP5K1 RNF44 GRIK2 PRRT1 RAVER1 RP11-989E6.11 NUP214 TONSL STARD3 GPR173 U2AF2 EIF5A PPP1R26 RP11-810P12.1 MRC2 NBEAL2
DLG3 ENTR1 SSBP4 SEC16A SRCAP ATF6B FANCA NPTX1 FNDC10 TM4SF19 MAPT SUPT6H SRRT BRPF1 ELOVL3 ZNF703 ASIC1 FBRSL1 BARHL1 IRAK1 WASH7P YJEFN3 CRYBA2 DCAF15 PRPF19
